Organism: Homo sapiens
Source: Harmonizome dataset TISSUES Text-mining Tissue Protein Expression Evidence Scores
Set type: tissue
Association: protein-tissue associations from automated text-mining of biomedical literature
Measurement: association by text-mining

Genes (29):
- ZNF395 (zinc finger protein 395)
- RAD17 (RAD17 checkpoint clamp loader component)
- PRRC2A (proline rich coiled-coil 2A)
- MID2 (midline 2)
- MYDGF (myeloid derived growth factor)
- MCRIP2 (MAPK regulated corepressor interacting protein 2)
- MTAP (methylthioadenosine phosphorylase)
- TP73 (tumor protein p73)
- TP53INP1 (tumor protein p53 inducible nuclear protein 1)
- FPGS (folylpolyglutamate synthase)
- PVR (PVR cell adhesion molecule)
- GADD45B (growth arrest and DNA damage inducible beta)
- TNFRSF10B (TNF receptor superfamily member 10b)
- TP53 (tumor protein p53)
- IGF2 (insulin like growth factor 2)
- SRSF1 (serine and arginine rich splicing factor 1)
- MDM2 (MDM2 proto-oncogene)
- ATF3 (activating transcription factor 3)
- DHFR (dihydrofolate reductase)
- ABCC1 (ATP binding cassette subfamily C member 1 (ABCC1 blood group))
- TYMS (thymidylate synthetase)
- RUNX1 (RUNX family transcription factor 1)
- TNFSF10 (TNF superfamily member 10)
- CDKN1A (cyclin dependent kinase inhibitor 1A)
- ABCG2 (ATP binding cassette subfamily G member 2 (JR blood group))
- VDR (vitamin D receptor)
- ABCB1 (ATP binding cassette subfamily B member 1)
- RNASEH2A (ribonuclease H2 subunit A)
- BAX (BCL2 associated X, apoptosis regulator)

Gene list: soft tissue sarcoma cell line
